Factor: CENPA (centromere protein A) (part 4 of 4)
Species: Homo sapiens
Database: GTRD 20.06
Method: at least one ChIP-seq meta-cluster of the factor in the promoter, -1000 to +100 bp from the transcription start site

Bound genes, continued:
MACO1 GNAI3 REPS1 AL160291.1 SLC7A6 PDE4DIPP6 GPAT4 LIX1L ENSG00000205794 FAM9B DENND3-AS1 DROSHA RPL35A TOR3A SMOX BLVRB GRWD1 TAF4 NIT2 ZNF2 AC093639.1 ENSG00000227406 YDJC RNU7-195P ATAD3B
LDHA JKAMP ENSG00000213888 RBBP8 PCAT7 CNKSR1 SYVN1 ENSG00000259372 KIF1C ARSB TENM4 AC004839.2 PAPSS2 RUVBL2 EPAS1 AC124276.1 MYO5B AC040914.1 KLHDC2 DZIP1L SLC9A8 CT62 ENSG00000262633 DGCR8 JPT2
TTC28 CIRBP LOC124902101 CLIP2 MIR6792 LRRC14B TFAP2A MEF2A PTPN11 BCLAF3 ZFP64 ENSG00000212528 CCDC77 ENSG00000276784 USP5 CASP4LP COX7A2L LINC00240 CTCF OSTF1 ANGPTL6 TNFSF10 MIR5093 CORO6 TPM1
CHRAC1 LOC124902769 SGSM1 CENPH SPATA31J1 ENSG00000257894 ENSG00000243440 ANKRD28 OXR1 ACAP3 IL1B RPL17-C18orf32 CASP2 CD24P5 PTPN23-DT METAP1 ENSG00000255432 ZNF296 AL021878.2 ELOCP18 TMEM263-DT PCNX3 ENSG00000264920 PLAA AC015726.1
LRP4-AS1 PITPNM1 ENSG00000235021 NATD1 DDX39A PKN2 CKLF-CMTM1 TRPC4 L3MBTL2 PTPMT1 TSKU-AS1 POLR2G ENSG00000271178 PPP1CA AL049780.2 AC003982.1 ENSG00000267228 PIGK ENSG00000259164 AC016877.3 CLASRP B9D1 PNRC2 MTND1P31 HLA-A
VPS37D DRAP1 NARF-AS2 RBFOX2 CEP76 HACL2 EPB41L4A LTN1 WFDC21P MSH4 AL021707.4 PSMC5 SUPT5H LRRC8B MUC1 BAIAP2L2 ELOVL1 ENSG00000225259 ZNF691-DT LINC01108 ITFG2 KIF20B IQANK1 CNIH3 TMEM109
RPS27 MISP3 AC012055.1 RNU6-433P HDDC3 CU104787.1 NFATC2IP RPL13P5 ZNF764 TDRD7 SEPTIN5 CRIM1 RAB1B RAB14 CPSF7 LITATS1 EIF2AK3-DT ERBB3 CNOT3 ENO1 MRM2 RPL7A ACOT2 PPP1R12B SNHG7
ENSG00000258082 SLC68A1 ATP2A2 CDC42EP2 ENSG00000253582 CMAS RFT1 ARRDC1 AL772155.1 BCAP31P1 RUSC1-AS1 AC092849.2 ENSG00000255236 SLC2A9 ENSG00000280362 RPS18 VAPA ZNF277 TLK2 NUP188 PTPDC1 STX10 RAB23 KHDC4 CYP19A1
HCG27 CDH19 ZNF324B ENSG00000262481 ANAPC7 SERPINC1 HYAL3 CAP2 MDN1 RNU1-8P ENSG00000214581 ENSG00000228839 ENSG00000224366 BUB3 LOC124900476 HERC4 UQCR11 LINC02289 BRME1 STN1 RPL9 NORAD CFAP276 TRIO AGAP3
DNAJC11 PHTF2 ENSG00000264187 TPK1 TXNDC16 CD2BP2 RABAC1 NCOA5 TKFC ENSG00000277737 ILRUN-AS1 ESYT1 ARHGEF2 TMCC2 RAB11FIP1 STRA6 LINC02055 PER2 CFAP96 ENSG00000227072 PRPF31 NXT1 VGF RNA5SP410 C3orf22
PRMT1 NFIA PLP2 RPL5 RHPN1-AS1 AC113391.2 GPC1-AS1 TNFRSF10A FOXP2 IQUB ENSG00000257718 MAML1 ENSG00000248347 DNAJC27 USP11 YWHAH PFKFB3-AS1 SCAMP5 TRAPPC2B CALHM4 AL357140.2 AC027117.1 RPS13 RRAGB AC020765.2
MTX2 RNY4 DONSON ZKSCAN8 RBM12 RHOQ DUSP14 HNRNPH3 EP400 ZNF184 ENSG00000236751 PHF1 DNAAF8 KDSR ST6GALNAC6 ENSG00000279029 HMGXB3 RMC1 CEP20 ATP11A INCENP GSAP ENSG00000234041 AC010327.5 POC1A
FASTKD4 HEBP1 LINC02724 ENSG00000224594 BTG2 ID1 FBLN1 ENSG00000215567 HOXA6 MIR3973 CDC14B ENSG00000269145 CAVIN1 WAPL SULF2 NYAP2 ENSG00000251079 MOB3A SNAP29 POP7 AC091965.1 ENSG00000183929 MTG1 HTRA2 ENSG00000223799
AL021368.2 ENSG00000235042 ENSG00000217897 SLC2A4RG CASKIN2 ENSG00000214772 ENSG00000230258 TSPAN8 ITPKC ENSG00000241846 GCOM1 SNAP25 ENSG00000275784 MAP2 PRG4 RAD51 RNU11 AC006116.7 ZNF337 SIPA1 ZNF564 HMGN2 PDIA6 ENSG00000280312 PTP4A1
SNRNP200 RN7SL584P GOLIM4 ENSG00000259235 ENSG00000282924 SACK1F SCARB1 CMTR2 SLC46A1 SNX2 SULT2B1 CAPN5 PODNL1 AC005180.2 LINC01089 CARHSP1 RPL39L ARHGEF39 AC233702.7 Z82244.2 SACK1A METTL25B EIF4G1 ENSG00000258101 SLC25A13
AC007663.3 NCBP1 SYNE1 EMC4 ZKSCAN4 PPP2CA SHROOM1 CPS1 KLC1 FANCI LNCATV PPAN PCDHB7 ABCF1 RNPS1 MKRN2 ZNF740 PIP4P1 MRPL37 RNF181 SKIC8 ABRAXAS1 GMCL1 ENSG00000259897 ENSG00000268173
FASTKD3 DCTPP1 RPL38 RNU6-1322P SECISBP2 DALRD3 CYGB PCNP APTX PRMT2 ENSG00000269998 SGCE AL691482.3 BOLA3-DT TPRN TARBP2 SH3BGRL3 MIR4522 EHMT2 RBM4 AC037486.1 PHC1 TOP3B PTPRE NEK2
TUBA1C ZNF547 ANKRD23 PHAF1 FO704657.1 ZFAND4 CALM3 HNRNPUL2-BSCL2 ENSG00000236164 MIR4767 DOCK7 PLEKHB1 COG4 PRH1 RABGEF1 MARK3 AP000781.1 LAMB1 GGCTP1 GAPDHP16 PPT1 AC067750.1 CDA TRMT1 TMTC4
LINC01537 WDSUB1 NOS2P3 SAMSN1 SRRM2 CLN3 ZNF721 Z94721.1 RASSF8 IKBKE AC016885.2 ENTPD4 DAGLA ZSWIM7 P2RX6 TEX22 AC008443.4 PITHD1 GPNMB LINC01870 LOC127814295 AC068580.1 GET3 IQCB1 ENSG00000259380
AC087897.2 FZD4 MTMR9LP LOC102723701 RESF1 CDAN1 PPFIA2 THBS1 AL022724.2 AC011747.2 FAM174A-DT SLC35B4 GSK3A RNF214 EGLN2 STAT2 RBCK1 AC091820.2 ENSG00000271500 GNRHR2 ZNF839 KMT5A ENSG00000243981 AL392172.1 CRHR1
PRKCA ASCC1 RNU6-117P ENSG00000255968 MIR4477A ENSG00000256377 RPS3 AC005920.4 ENSG00000251484 AC012307.1 PEX16 ENSG00000254131 DDX31 C2orf76 ARPP19 PRKACA SLC33A1 IAH1 PEAK1 SPRYD3 OXTR SALL4 ABCC13 RPLP0P2 SMG9
GIT2 MIR4514 LOC105274304 ATF1 TFAP2C CCR10 SLC2A4 ENSG00000262561 PRRC2B AC074050.2 SENP2 AP000355.1 DZANK1 PTPN14 SLC30A6-DT THBS3-AS1 UQCRC1 DHX38 PRR3 SNORA57 MIR22HG MOK NDRG3 TCF7 MSL3
CCNH JMJD8 RNU6-1309P NCKIPSD AC233266.2 GREB1L COX6B2 LINC03100 CCDC88A ENSG00000272734 AC099508.1 VLDLR-AS1 ERICH1 CCHCR1 RFX2 PCBP2 GNPDA1 SRRM1 AP003392.4 ZNF148 SRSF3 ZNF700 ENSG00000226853 ZNF510 RAD17
GPHRB ANGPTL1 GCGR AC145285.3 MME DPM2 RNF24 LOC401703 PNPT1 PIGB SPINK13 PBX4 CMTR1 AL354919.1 BRF2 MTND6P29 ENSG00000260219 TVP23B LOC100422399 CDK13 SH2D3C CRLF2 CA5BP1 HCFC1 COX19
ENSG00000267497 EIF5 CBX7 TRAIP PSMA4 TDG C1S RNVU1-14 KRTAP5-14P NPDC1 UQCRHP1 TEX26-AS2 PCDH1 PROCR TAPT1 GAPDHP58 AHCTF1 VPS18 ZBTB9 AC104051.1 ENSG00000252139 STMN3 UBE2Q1 TENT5A GID4
KCTD21 CNTNAP1 SPP1 ZNF737 ASPHD1 TRAV35 STING1 EAF2 FCHSD1 FBXL16 ENSG00000242136 AFF4-DT TMEFF2 TCTN3 HTR1A NDUFV3 TMEM50B CYP2S1 PRRC2A AC020909.3 SEC61G-DT GPRC5A TMEM82 RAD23A MTARC2
RPL37P14 ENSG00000277041 PDIA4 SCARNA2 ARHGEF7 EPRS1 AC022509.4 C17orf100 OGFOD3 SH2B3 GTF3A ENSG00000204031 SF3B4 ALPK2 IRF2BPL NVL PYROXD1 ENSG00000215483 AL356289.1 PRPF38B DENND6B CTBS ATP6V0A4 CLEC4G MT-TF
MCRIP1 VKORC1L1 RFC2 BLCAP RPS24 GPSM1 ENSG00000263293 DCUN1D4 FARP2 PPIP5K2 GLA ENSG00000260007 ITGB2 MRPL19 UBL7 TCEA1 ZNF614 EXOG LRSAM1 ENSG00000261832 RAVER1 AP4E1 EFHD1 ZNF705A AC009126.1
PDHX PRRC2C RAP1A AOAH LINC03040 LINC00910 B2M HSPA1A CFAP45 AC105219.2 HTR7P1 WHR1 RBBP4 SNX19 NFE2L3 KLHL22 DENND5B-AS1 KDM7A AXIN1 ZNF594-DT CD19 ZNF445 ENSG00000253477 MRGPRG-AS1 RGS2
RNF121 HMGB1 DNAJC6 CENPV AC108693.2 TBC1D9B ATP5MC1 ARMH4 LCNL1 TBX6 CCND3 GSDMC DDB1 LEMD2 ENSG00000229989 MIR4428 YTHDF1 CHMP4B ABLIM2 WDR3 GALE KRT13 ENSG00000159216 RNY3 STT3B
MRAS SRPK1 EDRF1 THRAP3 ATP6V1G1P5 ENSG00000271980 EHD2 SNORA26 CYBC1 DNPH1 TRIDDENT HERC3 SCAF8 ENSG00000278896 HOXB3 MIR3124 C17orf114 AC134043.2 RBM22P13 ATP2A1-AS1 RASAL1 MT1E ENSG00000145391 SERPINI1 LNCMB1
TMEM33 LOC124900886 SEC61G EPM2A-DT RPAP1 SYN3 LBR TFR2 ALPK1 ENSG00000230530 KTN1-AS1 VPS51 LINC01569 ZBED6 LOC392266 ENSG00000230866 PPP2R3B GAREM1 POLB ACOT9 FUT1 PRELID3B ENSG00000255104 MID1 EIF5B
GATM LOC124900339 ZBTB45 TMUB2 LLPH MILIP MYCL NAXE CAT HTR3A TECPR2 BRD4 CPSF4 LZTS3 IDH3B NXPE2 PBX3 AP001972.4 KSR1 ENSG00000197099 ZNF30 BCO2 PCGF5 MCPH1-DT KYAT1
HEY2 ILRUN AC093503.1 BLM ESS2 CD320 CDC37 AC026740.1 RNU6-554P ENSG00000255790 SUN3 ENSG00000260342 ANKRD13B SH3BP5 CENPB MRPS35 AC092142.2 CFLAR TTYH1 C9orf72 SRSF8 FCSK RNU4-48P SQSTM1 CTNND2
XRCC5 TMC6 BSN-DT AC005614.1 FHL3 MIR425 USP4 MT-TN SUPT3H HMBOX1 ESPL1 RN7SL4P AC134682.1 CCDC97 CFAP20 ZNF491 AZGP1 PITPNA-AS1 REM1 ETFRF1 MT-ND4 ZNF511 PMCH FSTL3 SPRY1
SFPQ TTLL6 MIR3926-2 SPEN HNRNPU ENSG00000261804 TMEM218 CDC25C ACTR3C SMAD6 GOLGA8B VMP1 CC2D1B MAPK12 AL390856.1 DHH EIF2A TRIM56 MARS2 MIR130A ENSG00000272645 PFDN6 SV2B LIMCH1 AC129492.2
CLDN23 TRAV8-6 RN7SL108P KMT5B PTK7 HMOX2 ENSG00000148362 LRRC40 ENSG00000225506 PPA1 RPL7P30 AGBL5-AS1 AL139384.2 STK26 KRT7-AS DYNLT4 PSMB3 SNRNP70 SSC5D ATL3 AC104695.4 LRWD1 MIF4GD ENSG00000111671 MTND2P13
OR4C15 LINC01255 MXRA7 ENSG00000271784 MTFMT MEN1 GTF2I CA8 LOC105376060 NRDC ENSG00000244682 FPGT STAP2 ENSG00000259953 SNORD43 NDUFS5 LOC100505774 ENSG00000273154 ENSG00000258404 FKBP2 RAB7A DR1 COPS6 ENSG00000255508 COPS2
ENSG00000269961 DUSP23 DHX35 SNORD15A TUT7 NRSN2 TSSK6 CDKN1C SNAPC4 LOC105372725 SLC16A3 AC092143.2 ZNF155 ZNF627 AC007786.3 H2BC7 ZNF598 RPP21 UQCC2 NDEL1 MED24 SART1 RNASEH1-DT ENSG00000234690 CIMIP5
IQSEC3P2 ENSG00000278106 LINC03017 UACA ENSG00000267168 ARMC10 ENSG00000261348 NCEH1 ABL2 PCDHB14 SEPHS1 ENSG00000267422 COX5A NPL NUDT18 ZNF446 EPS8 SIN3A POMK CISD3 C19orf53 RN7SL442P AFF4 HK1 PKD1P6
ENTPD5 TBC1D31 MCM8-AS1 AL118558.3 ARRDC3 PPIG POLR3D FANCL HIGD2B RPL22L1 AC011990.1 IFI35 MINCR FAM221A HCN3 ID2 AL122125.1 POT1 RTF1 CCDC163 PHLDB2 ATP6V1E2 CAMKMT AP3S2 TUBA3FP
KIF21B AL645608.1 KDELR1 GNA15-DT ENSG00000273840 CBY3 ATP5F1E KLHL20 FAM53B SUSD6 PLCXD2 PDIA3 ENSG00000281039 RAD9A BCAR3 ENSG00000269749 RHOBTB1 TMEM121 AC005759.1 POLR3A FAM117B ABCB10 GTPBP3 RNU1-75P RDH5
DNAJC17 ZNF324 SCAT8 ENSG00000254255 RPS3AP12 AL034550.1 PAQR4 PPP2R2A LINC02102 YJU2B NLE1 NAA38 SLC25A36 TMED1 MGAT2 GLTP DNAJB11 ABCA7 SRRT SNX30 SLC9B1P2 CELF2 FAM3C ENSG00000259066 CYP4F3
ID2-AS1 HECW2 RPL10A ENSG00000255400 BAZ1A SPACA5 COMMD2 MTHFD2 PHKB BNIP3 MED27 TNPO3 LINC00857 ICE1 AL356488.2 PYCR2 DGAT2-DT NSUN3 DGAT1 AL390718.1 CLASP2 LY9 SLC25A15 ENSG00000255439 AP2M1
FAM161B COMMD1 PDSS2 CYP2R1 RAB27B ENSG00000214265 AC144836.1 RPH3AL KRT8 CCDC12 ZNF358 AC114956.1 ENSG00000235497 PPP1R12A RAB6A NSMF SNHG4 ENSG00000234350 STK38L GABRE ENSG00000278665 DDR1 AC104389.2 CSDE1 HECTD2
ENSG00000145979 CARMIL2 SEMA6D ZNF189 ENSG00000272319 UNKL ENSG00000236527 TEN1-CDK3 AC010542.2 DNAJC10 CNTNAP2 PEX1 PRDM2 FLJ33534 LOC101927293 CHN1 RAB31 MSH5-SAPCD1 RASGRP3 MRPS30-DT ENSG00000274167 CCNL2 ZC3H18 HSD11B1L ENSG00000279235
CXCR6 ENSG00000214900 NEK2-DT RNVU1-27 AC027045.2 BAHD1 BAZ2A WDR83 ZNHIT1 RFFL ATP6V0C TMCC1-DT REL-DT ENSG00000276805 CLBA1 HMGN1 ALG10 AFMID CCDC83 ZNF335 ENSG00000260729 PINX1 FAM241A AL158151.3 ENSG00000226580
GYS1 ENSG00000256407 RLF UQCC4 WRN AP001453.1 ENSG00000250247 POLR2D WDR90 KNOP1 ARHGEF10L MIR5695 RABGGTA YOD1 MCM3 ENSG00000279988 CTIF CMPK1 RPL23AP79 CATSPER2P1 RAD9B ZNF518A UTP23 SIRT5 TTC5
SMYD3 PCOTH ARRB2 NCBP2L AC005632.3 TIMCC ENSG00000278678 UBR5 IGSF8 C8orf44 THUMPD3 LOC284798 ADAMTS5 H3C12 PRKD2 ENSG00000227925 AC093010.2 SMIM10 CCDC9 RRAGC GXYLT1 AC138932.5 PFKM MMD ALKBH5
LOC107984948 ADAM10 PHF13 ENSG00000259349 CFB RAD23B MFSD12 ENSG00000223745 CDK2 RETREG3 AC084824.4 GTF3C5 KIRREL1 HYKK LPIN1 DLG1 WDR25 ENSG00000279271 ENSG00000185031 SRSF9 NUDT14 DNAJB12 MAP3K2 ZYG11B CASP1
FST PCYOX1 SLC25A19 IGKV2-30 TST TCFL5 SFI1 TBL1XR1 SNAPIN TRIM7 PPHLN1 DNAJB5-DT EMP3 CPT1A GPR176 AC005972.3 AL391069.3 AL008635.1 LMNA NDUFC2 REPIN1 NSMCE3 ALDH1L1 RAB9A VTCN1
RARS1 PRICKLE3 TBL2 AFG3L2 ZBTB11 AC011445.2 C9 PRUNE2 PRAME-AS SSBP3 PLEKHH3 TMEM143 LINC02123 TTC8 RPN1 ENSG00000225965 EEF1A1P23 ACAT2 TRIM62 TTF2 ZDHHC11 HEXD ENSG00000229947 EWSR1 SRSF6
NHERF2 ENSG00000283618 SYS1-DBNDD2 WDR24 LOC100131496 TBC1D22A MECR EML6 ACOX1 RNA5SP482 DHDH CBX1 COX6A1 ENSG00000258311 CD58 DAG1 AC118754.2 FAAP20 TRAPPC3 WSB2 LOC124903101 PDE4B LINC02293 UBE2J2 IGFBP3
LINC01140 ENSG00000220725 PCNT TIMM21 SSR3 SLC25A25 ENSG00000228667 WWC1 SDK1 SDK2 ADCK5 MSH5 IFNAR1 KDM4B ENSG00000237436 CDK2AP2 SNX13 SHB AP002478.2 IL6ST PPIF HSP90AA1 USP8 ENSG00000264617 TIGD5
NBAS RNU6-675P AC011815.1 HEXIM2 RPL12 RETREG1 ENSG00000163156 G3BP2 SOCS3 SESN1 NFIA-AS1 C6orf52 AL161668.1 MIR449C ZNF195 MTMR4 GNG7 KMT2C AC008763.1 TOGARAM2 EDC4 BEGAIN C5orf22 LOC101929488 SLC25A6
MYL6B SNURF ITPRID2 ADAM15 C1orf226 EHHADH RSRP1 ERGIC2 ENSG00000259215 ALDH1A1 GLTC1 AL157392.3 ENSG00000247735 LHX6 CCNI ENSG00000231840 SAMD14 ACOT8 FIZ1 TSC22D4 LTBP1 CNOT12 CDHR3 IMP4 SYNCRIP
FAP PRDM11 COL8A1 RIGI TM9SF4 C16orf95 SLC25A5 MGST3 CCNE1 SGTA LINC01204 UBE2I IGLV6-57 SREK1 AC010654.1 ACSS2 WDR5 INPP5E AL031123.2 RNU6-881P ENSG00000258689 LINC01781 WASHC2A ARHGAP25 CYB5R5
NMNAT2 ZNF101 ZNF703 NECAP2 MIR193BHG TMEM91 RNF167 ENSG00000234811 LSM11 ENSG00000250900 RAB26 AC007881.3 KANSL2 CERS6 THOC6 SNORA78 DPF1 ENSG00000218189 MAMDC2-AS1 MIR4425 MIR6781 RRP15 TSC1 MAPK1IP1L LARS1
ARHGEF40 ZNF251 CLN8-AS1 ENSG00000248528 LMAN2L SLC52A2 NFYB DNMBP CAPN2 S100A10 KRT10 TNRC6A NLN ZXDA ENSG00000245281 AC068724.1 MIR6068 PLA2G4A DTL AP003419.3 ENSG00000250455 ENSG00000171483 RMND5B HCCS-DT TNFAIP8
PGAP2 AC113398.2 NRL RNU6-411P ZBED3 NECAB3 RNASEH1 AC104777.1 RPLP1 CGGBP1 PDP2 CRYGEP ENSG00000223635 ZFAS1 P4HB SLC26A11 SOCS1 RNY1P10 ORMDL3 LIAT1 RNU6-369P SMPD3 FAM216A ERBB2 SNX14
SMARCAL1 UBE2Z IFT70B AP000864.1 AC026495.1 DMAP1 NANS FHAD1 ENSG00000279068 ENSG00000271576 MED15 HLA-H MRPS12 SPRTN SPIN1 ZNF12 TMEM178A ABHD16A NFKBIA LINC02202 NANOS1 MRRF CTSL ZNF383 PHKG1
AMOTL2 ENSG00000279025 LOC124900517 PSME1 PRPF18 NPHP4 SBNO1 TEPSIN TEX10 ENSG00000239985 TFIP11-DT RBM22 FKBP9 ENSG00000254792 TTC39C PABPC1 DDAH2 PMS1 AL138767.1 OAS1 PRDX3 RNU6-406P LPIN3 TRAV16 ENSG00000227634
MIMS1 TRIM28 STUB1 ZNF41 FBXL13 ENSG00000261595 REEP3 ENSG00000228098 HAVCR2 SLITRK6 CPNE3 P2RY6 ENSG00000266981 VPS35L HIBCH AC046130.2 MT-RNR1 PIGQ SLC35E2B NMRAL1 FUT8 PACSIN2 LOC124909425 PRMT2IP RNF31
WIPF2 MAST3 PEDS1-UBE2V1 PRAM1 HNRNPK CEBPD TMEM69 ENSG00000267433 BCAR1 MIR4695 FNBP4 TM9SF3 DSCC1 AC013394.1 AC021755.3 AP1M1 ENSG00000253893 RHCE MIR320A S100A4 ORC2 GLE1 FOXJ3 FAM168A TMEM131L
AGR2 ENSG00000238268 LOC124900372 PIN1-DT RN7SL444P ENGASE DYSF GPBP1L1 ALDH6A1 MYL11 TRAV18 TSLIG2 ENSG00000280890 TRMT2A TRADD CYB5D1 ULK3 ENSG00000227803 MTMR3 PLXNA2 SAMD7 ENSG00000259467 ENSG00000238058 LOC124900426 FGF22
DEDD2 MPND PHEX INPP5A IFI16 AK1 LINC02945 PLEKHF1 AC022364.1 CBR4 MRPS5 ECI1 RAB33B-AS1 ANKRD24 KCTD10 SMPD1 MTNAP1 SLC6A15 SSH2 ENSG00000272162 SNHG12 SF3A3 ARHGEF16 SOWAHCP5 ENSG00000228643
THUMPD1 ZFAND2A RNU6-1327P RP9P SMS MIR3681HG IL6ST-DT GPD1L AC009065.7 AP001267.2 APOLD1 CMIP PARLP1 GCSH ZMYM5 AC019209.2 AC003991.1 UGCG AC092920.1 AFF1 RNU6-370P FRA10AC1 AP000350.5 GRN GLYATL1
TTC39B DRC10 SPIRE1 NUDC FAM167A CWC15 TAP1 LINC03048 ENSG00000227036 AL121790.2 AC135178.4 RC3H1 LRRC8A GOT1-DT CYCSP55 ANKH PPP1R13B AL359915.1 KNL1 DNAJC24 NUDT8 BPNT2 FALEC CSNK1D LINC02569
ENSG00000245750 ANAPC13 EPDR1 SLC26A6 ARHGEF3 PCDH10 LINC02532 RECQL4 MLLT10 SLC12A8 PUDP UQCRH HIGD1A SSBP1 ATG4C SNORA80B STAM-DT ENSG00000253617 RAMAC MAPK1 ENSG00000237141 CSNK1G2 TIMM13 DPP9 ENSG00000257155
GABARAPL1 ARFGAP2 PRMT5 XXYLT1 PPIAP63 ENSG00000275646 CCDC85C NUFIP2 PDCL2P2 ASPSCR1 PAK1 SRD5A1 MBD3 BCDIN3D-AS1 ACAD9 BABAM1 KLF2-DT ASAP1 LOC102724877 PRELID3BP5 ENSG00000262304 FAM21EP SYNGR3 EGFR TUSC2
SORD2P R3HDM2 HCFC1R1 VPS13D F2RL1 RIOK1 ENSG00000242147 GOLGA8A RNU6-883P RNU6-107P GNA11 DLGAP5 TFDP2 IL22RA1 TRA2B SIPA1L3 SEC63 GTPBP2 AP001107.5 TMEM223 MSR1 ENSG00000261423 USP46-DT SLC4A7 STAG3L5P
ENSG00000260430 SDR39U1 LINC01895 HM13-AS1 NECAP1 MZF1 RNU6-5P BBS2 AC100793.2 LIPT1 UBE2D1 PATJ GALNS VASP ANKRD54 AC108868.2 POLR2C TMEM259 XRCC3 SRC TGFBR1 FAM86B3P PDS5A H3P1 RHEBL1
MCM4 STIL TSC22D2 ENSG00000251361 KRABD3 SNORD42B AC106028.2 ZNF646 TRPV2 ZNF708 PIGA ACLY FABP4 CCDC157 ATP2B1 MED31 ENSG00000272523 ENSG00000124593 PIN1 RNU4-10P STK11 MT-TY ARHGAP29-AS1 SENP8 SUPT16H
IGF2BP2 MOCS3 UBASH3B ENSG00000213026 ZNF749 ENSG00000164053 AC113361.1 NR2F1 ENSG00000254828 LOC105375875 FBXO38 RPUSD3 FOXRED1 COG8 DOT1L ANXA2R TWSG1 NUP88 COL9A2 ARHGAP23 TMSB4XP4 LINC00393 TASP1 MIR3190 LRRC17
RAD51D ATF7-NPFF HSPA1L ADAMTS6 ENSG00000231747 AARS2 TAGLN2 NFIC RPL15P3 ZNF114 CYTH3 ZNF526 LINC00210 SETD9 STARD3 ZEB2 KLF4P1 KLF2 DNAJC14 RHEB ENSG00000260724 AC018521.2 DHX34 ENSG00000258591 MT-TM
ETF1 PNPLA6 PNISR GLT8D1 RPS6KA2 METAP2 FOCAD PDXDC1 TRAF4 ENSG00000158747 RPS6KL1 WASL ENSG00000270177 ZDHHC18 LINC01291 MNT ABT1 RNF7 ZNF706 SAMD4B AC023310.4 ENSG00000261635 RN7SL525P ZBTB14 CLEC16A
ENSG00000250923 SRP54 RHOC CNOT1 CDCA4 ENSG00000235200 LIMS1 STX3 CHKB ERCC1 MED21 INIP ATP6V1FP2 LINC01886 ENSG00000283366 GOLGA7 IRF6 SBF2 AL663074.1 HBEGF URB2 MIR130AHG LOC102724087 NRARP AP004609.1
EPHB3 CDK4 RAB11FIP4 PSAP OGG1 BCLAF1 ENSG00000228432 RN7SL30P FLYWCH1 ARF6 CFL1P1 LAMTOR2 ENSG00000249898 SEPTIN3 WDR31 RNF212 AL022323.2 PRSS22 EXO1 SNHG29 CUTA PRDX2 XRN1 CTNNA1 AC117383.1
SNRPF-DT AC254629.1 CLSTN3 FOXH1 ENSG00000269307 GPR17 ENSG00000225446 GSK3B SELENOS PIK3R1 THADA SNX17 LENEP BYSL CCDC28A PHC2 SNRPA ENSG00000214031 EMD TFEB LINC03235 CALR3 HCRTR2 LINC01780 NT5M
GPR107 AP005432.1 FRG2IP ENSG00000225914 SCUBE1-AS1 SENP3 PPM1H ANKRD63 CCDC86-AS1 LMNB1 ZNF322 REXO4 ZFP62 ATP1A1-AS1 LINC02265 IL18 H2BC18 NDUFAF4 TEX264 RN7SL446P ZNF860 DDX3X ENSG00000275406 AKAP1-DT SFMBT1
ENSG00000272562 FAM133B MIR7155 SSR1 ARHGEF19 ENSG00000273106 MGC27382 ENSG00000224043 ENSG00000150526 UNC45A RPS6KA3 TXNRD1-AS1 CRLS1 DAGLB MRPS9-AS1 COPB2 LINC02033 MIR583 Telomerase-vert FAM229B ZXDB AC093249.2 PRSS23 ARIH1 TTC28-AS1
PRECSIT MTFP1 MGAT5B DIS3L2 RPTOR COPS7B ENSG00000267764 PNP TMEM160 TMEM234 DNAJA3 NCBP3 KCTD14 SREBF1 TIAM1 NLRP12 DCLK1 ZNF112 PCNX1 KRT18P17 GLRX5 MEX3D TTC41P ENSG00000215179 TXNRD1
STX4 SELENOM SDCCAG8 DDX46 S100A1 DNAJC4 LAMTOR3 ENSG00000260209 TUBA1A LINC03002 NONO MAP2K1 ENSG00000259987 MT-TW ENSG00000230124 GNB5 ZFYVE27 ABCA4 BPTF LOC101927708 PPP2R5A C7 DDX39B NCOA6 PHRF1
FLVCR1-DT THAP2 SH2D4A ARHGEF26-AS1 HTD2 MIR1289-1 CD68 FYTTD1 SLC7A7 VPS13A TSNAX-DISC1 SLC41A3-AS1 AC138466.1 AKR1A1 LOC730098 MIR4273 NUDT1 CCDC9B STAG1-DT AC009269.5 SCG5 AL121890.5 MYO18A BUD31 ICAM4-AS1
AC092953.2 ASS1 HSPE1 HPS3 LOC107986768 CSPG5 CDC73 PPIH SPR AP1G1 RND3 SH3D19 DMTF1 MIR587 ZHX3 LINC01350 ENSG00000163602 ENSG00000269968 AC079305.1 ENSG00000267261 RRP8 CSNK2B LOC124903629 AP4B1 SERGEF
PPP1R15A UIMC1 ENSG00000255835 FAS DET1 URB1 MT-ATP6 JMJD6 ACTN4 NT5C3A ENSG00000256646 CACNA2D1 VPS53 TADA1 ENSG00000266202 USP7 CDC42SE1 PBRM1 ENSG00000231584 EIF3A MIR6731 DENND2B H2AJ ENSG00000234614 OCEL1
LINC02931 LINC02777 AC007950.2 LINC00629 DNMT3A SIVA1 CDKL4 LINC02236 ITIH4 ENSG00000237753 PHB2 AL138831.2 ENSG00000266978 IQGAP2 AC005332.4 BNIP1 DNAJB4 NSMAF STAU2 SOX13 TBCD MYBBP1A CCT6P3 RNASE4 BHLHE40-AS1
VDAC3 ENSG00000254198 PGAP3 ABHD5 AMN1-AS1 ENSG00000228782 EML3 AJUBA NDUFV2 ENSG00000280043 OSER1-DT B4GALT1 RAPH1 LINC01960 TUBGCP2 FAM170B PRCC CEP295 RTL6 RNU1-2 EPCIP-AS1 KLHL17 AC073288.1 BMPR1A AL358473.1
CCDC59 ENSG00000258529 ENSG00000234941 RNU6-488P NOL11 ENSG00000203761 SELENOI CFAP58 ENSG00000267389 AC007731.3 LINC02168 PTK6 BIVM AP001486.2 U2SURP-AS1 SPMIP4 DAZAP2 CEP128 PHF8 ANXA11 DGKH LARP4 ADK ENSG00000248884 SLC17A5
ENSG00000264668 RASSF3-AS1 ENSG00000219491 AP5B1 PPP1R11 CARS1 KIAA0319L TAPBP FARSA ZNF45 FTSJ3 LRRC9 IST1 UBAP2 ENSG00000228512 SMARCA2 RNU6-1218P SQLE-DT SMIM47 FAM149B1 HDHD5-AS1 PNPO LOC105371734 PPP1R3D RPS6KA4
NDUFA3P2 GXYLT2 RNU4-31P RUMY2 SARS2 LOC101929718 RPS19 BCL9 RAPGEF2 BTBD19 TAPBPL CACNA1G APOBEC3D SIRT1 STAM TFPT GCNT2P1 HDAC6 CCDC68 ZFAND6 MT-TD EPB41L5 DENND2C ENSG00000260774 NAGK
LOC105375992 NET1 RSAD1 SNX8 JOSD2 KCNK4 TAX1BP1 NUP37 ENSG00000283155 CCT7 LOC101929470 MIR4715 AKR1B10 BAIAP2 TTC14-DT AC091062.1 HSD3B7 SH3RF2 AC068025.1 ERVK3-1 SCP2 LRRC59 AL731577.2 ERMN ENSG00000257379
AF111167.1 RPL31P24 ESRP2 SLC25A37 TRIR POLR1B TYRP1 MATR3 RRM2B PIP5K1C ST7L SMCHD1 RPL34P7 ARPC5L ZNF326 ENSG00000227543 MTRES1 MAP2K4 ENSG00000244167 TRAP1 NR4A1 GGCT ENSG00000253395 RAB27A RPL30P9
VIPAS39 NAMPT-AS1 MIR661 ERG28 IFNAR2 DNER TRAJ10 ENSG00000141979 NEK10 NFE2L1-DT RPS20P29 NIPSNAP1 GTF3C3 ENSG00000220804 USF2 C1GALT1 SACS RPL23 HNRNPL ING1 ATP11B SPON2 RAD54B MAN1B1-DT DHFR2
ZNF493 RN7SKP192 STK24 MIX23 ENSG00000246877 PFKFB3 SLC61A1 ENSG00000272921 GYG1 ENSG00000279642 CCDC93 COMMD9 RHOB SH3BP4 ENSG00000260274 IP6K2 MAFG 5S_rRNA SCARNA17 ENSG00000214439 ZMYM4 DBT ZNF573 PLEKHM1 NPIPB8
KIAA0586 AC073957.1 TRIM21 RETREG1-AS1 NIM1K MTCH1 PDZD2 YIPF1 ENSG00000270982 CEP95 LINC01091 TTI2 ENSG00000260156 GNAI1 SETD3 FURIN ENSG00000283245 ITFG1 ZNF276-AS1 ENSG00000223503 SCTR-AS1 PITPNC1 WDR6 SRCAP-AS1 TMEM14B
PRR15 ATP23 THAP12 MROH8 ECE2 ANKRD40 ENSG00000235549 C15orf62 TNKS CUL3 AC116348.1 LGI4 AMZ2P1 FGD4 PLEKHA8 SETD1A LOC100128362 CEP170 GPS2 ANXA5 COL13A1 OR4A17P ODF2 RNU6-563P EPM2A
EFCAB12 BARHL1 PTS AC008686.1 CFAP298-TCP10L TRIP13 FHL1 PPM1F ABCB6 ILF3-DT VAC14 ENSG00000247324 LOC107985792 ZNF91 PRR14L ZNF302 RTBDN-AS1 OSMR NR4A2 PQBP1 EEF1G CIAO1 MTRFR SMG1P3 OS9
LINC02909 PLAU AC026471.4 ENSG00000223725 ADAM9 CPEB4 HSPBAP1 CCNK LTBP3 CETN2 ARF5 SLC25A10 THEM5 PSMD14 TSNAX-DT IGHMBP2 CERCAM HSPA14 MYOF ESRRA FOSL2-AS1 RBM15B LRRN4 AC026316.2 SCRN2
BLACAT1 PRXL2B GSKIP LUC7L PFKFB2 CNTRL OPA3 CRYZL1 PPP5D1P ADAMTS7P4 ENSG00000283299 PIAS3 CHST12 NIPA2 ENSG00000236813 SIK3 TMEM106C ATG16L2 TADA2A BAD ENSG00000267696 LOC105371956 ENSG00000277830 HPD ENSG00000183586
CLN6 CX3CL1 LOC124902847 XPO1 ENSG00000278013 TRAPPC3L RCOR3 EEIG1 CLP1 ZNF566-AS1 LINC01260 TATDN1 JADE3 TMEM201 DDX47 HAUS3 AC067930.1 MAGED2 AC104564.5 ENSG00000256810 GUK1 SCMH1 RPS12P28 ZDHHC5 MYBL2
ENSG00000259570 MT-ND1 PPP2CB ENSG00000259788 KBTBD4 SLPI DNAAF1 DUSP21 ANKIB1 ZNF165 SDC2 BKGD ADRM1 AP001269.4 MDM4 LOC124903956 TMEM97 DHRS7C LINC02205 RNU6-738P TAOK2 AC087239.1 LOC102724159 ZNF227 ENSG00000270924
CSK FADS1 SPTLC2 TMEM11-DT ENSG00000233928 ACIN1 ZNF513 WEE2-AS1 PSMG1 ENSG00000230955 MIPEPP3 UQCRFS1 GPC2 ZNF833P PPOX BSN TMEM39B ENSG00000259450 HSPA9 LSM2 AC073314.1 DDHD1 MCF2L2 SOAT1 SDHB
SLC35F3 C5AR2 MT-TL1 EP300-AS1 RB1CC1 SYS1 COX4I1 COA4 ZC3H7A ACBD5 TSR2 DDX50 TRIM47 ENSG00000260572 ENSG00000225969 LAMTOR4 ENSG00000203321 NRXN2-AS1 ID3 AC112907.1 STAT4 DNAH11 CYB561D1 C1QTNF6 POLDIP2
LOC105370777 LOC100130612 KCTD1 NIPSNAP2 MRPL42 CENPS-CORT TSSC4 GID8 SOX15 GNS AC124861.1 PUS3 UNC13D MIR4448 LINC01849 SEC24D ZSWIM3 KIF3A CYP46A1 LINC00570 AEN ENSG00000261071 HSPE1-MOB4 FUCA1 KLHL8
ENSG00000261242 PPP1R10 ENSG00000124224 HMCES INO80B USP3 ENSG00000274823 IRF2BP2 FOXK2 CDC45 PPP4R3B-DT ZBED5-AS1 FMC1 LRRK1 TCF25 ENSG00000213204 ENSG00000258674 AC004241.4 ROMO1 ENSG00000253227 AC012435.3 KIAA0753 CLIC3 MVD MKS1
ENDOG MIR550A1 POLR2E ENSG00000225675 OLFM2 TOR1A RNF32 TRABD AC016831.1 RPRM F11R GVQW3 FZR1 PTP4A3 LPGAT1 NME1 ENSG00000213228 ELMOD3 REPS2 AKNA AC125613.1 UBE2D4 TLN2 ZNF234 SYNRG
TMEM141 BAHCC1 TXNIP ENSG00000237301 SPG21 PACS2 TMEM245 RN7SL688P WDR74 ANGEL2 RILP BLOC1S5 RENBP ENSG00000233858 RMDN3 ENSG00000282836 AC006116.10 CDH9 TAF1C HSPB1 ENSG00000282946 SAMD9L CCDC126 DTYMK CEACAM19
NSL1 CMC2 TSC22D3 ZNF397 SNX9 ENSG00000267446 SSR2 DNAAF5 SCG2 POLR2J4 EFNA4-EFNA3 CDK5R1 SF3A1 CCT6B BANP CFLAR-AS1 MGRN1 MESD STX18-AS1 NPEPPSP1 LOC102723971 KLF17P2 KLF13 MYH15 ZNF543
FER1L6-AS1 CFTRP3 RNA5SP481 RPL10P15 AC020905.1 NBN RAB8A MIR7-3HG CPNE1 CEP72 PRSS8 EMSY-DT HAPLN2 FNBP1L MON2 OSGEP RN7SL417P ZNF341-AS1 GRAMD2B NLRP1 PLEKHA6 AL136298.1 PABPC4 IL1R2 ADPRS
IER3IP1 HSPA12A MZT1 ELAVL1 ENSG00000183308 ENSG00000255499 ENSG00000243024 TKT EIF2B2 CPSF1 SFN MTDH MIR3188 BABAM2 PTCH1 BMS1P4 MARCHF9 LOC124900375 SORCS2 FNIP2 FBXO17 ACER3 TK2 ENSG00000270136 NRM
TMPO ENSG00000232096 TTC4 AC087623.1 AC233992.1 TTC23L-AS1 ZZZ3 MBNL1-AS1 ADO ENSG00000237854 DEPP1 FADS2 RNA5SP321 YWHAG PHLPP2 BICD1-AS1 NOXO1 LINC01762 NDUFAB1 U47924.2 RNF13 AARSD1 WDFY2 RNF115 HK2
OGA MT-TR PSMB9 CDCA5 LOC124905166 HMGB2 ENSG00000253182 USF1 RPL9P24 MTCO3P12 EVL B3GALT9 EPPK1 SNCG YWHAB HSD17B11 PRPF3 SNRPE GPI GMEB1 AL138899.1 RERG ARMC8 ZFYVE9 ENSG00000267001
SYT17 LOC100419016 ZNF273 TCOF1 BTBD18 KLHDC7A LOC105378933 OASL AC104506.1 KCTD3 MIR4456 MAP3K2-DT PIGZ ENSG00000237864 MT-TA ATP6V0E1 ENSG00000245059 PAAF1 NHS MMADHC BRD2 NIBAN2 RUNX2 MAN1C1 TERF1
ITGA7 KCNH3 HOXC11 BTBD10 ENSG00000227679 LPGAT1-AS1 AC092140.1 FOXO1 POLR1F MIR3650 PHLDB1 ZGRF1 PTPRN2 ENSG00000250600 PDXP-DT GNAI2 SCML1 C11orf98 PIH1D1 RAB13 KLHL13 B3GALT6 TRIM45 AL157904.1 PJVK
ZNF239 AC068790.6 NPAS2 IKZF3 RDM1 ANKRD10 LOC124900891 STARD9 RC3H1-DT SERINC5 NDUFA5 LITAF ENSG00000277466 LINC01315 TONSL ENSG00000229291 SLC25A44 NKAIN1 SMG6 PDE4C KRT7 MND1 AC025262.1 SMAD1 NPR2
EIF1P4 IFT22 HNRNPF MOV10L1 RAB4A ENSG00000256650 CLUHP3 MAP4K3-DT ADAM17 ENSG00000260498 TSEN15 ENSG00000280042 OSCP1 ENSG00000248227 RRAGA
